Organism: Sus scrofa
Source: Gene Ontology annotations
Aspect: biological process
Evidence codes: IBA biological aspect of ancestor

Genes annotated directly (2):
- KIFBP (kinesin family binding protein): involved in, IBA
- SPTBN4 (spectrin beta, non-erythrocytic 4): involved in, IBA

Further genes annotated to more specific terms (7):
C5H12orf57, SZT2, SLIT2, NFIB, DRAXIN, PAFAH1B1, EPHA4

GO term: central nervous system projection neuron axonogenesis
Generation of a long process of a CNS neuron, that carries efferent (outgoing) action potentials from the cell body towards target cells in a different central nervous system region.
Identifier: GO:0021952
Parent terms: is a central nervous system neuron axonogenesis
Child terms with annotated genes: corpus callosum morphogenesis (3); corticospinal tract morphogenesis (2); anterior commissure morphogenesis (2)
